Gene set: HSP42
Organism: Saccharomyces cerevisiae
Source: YeastEnrichr library PPI Hubs BioGRID 2018
Set type: interaction partners of the named gene

Genes (83):
ACO1 ADA2 ATG34 BANP BAT2 BNI1 BTN2 CCDC36 CCR4 CDC14 CSE4 CYM1 DBF2 DHH1 DMRTB1 DUN1 EST1 FES1 FUS3 GLN1 GPRASP2 HEK2 HHT1 HHT2 HSP104
HSP42 HSP82 LAS17 LSM12 MCA1 MDFI MLC1 MMS22 NAB2 NOC4 NTH2 ORC1 PEX11 PEX14 PLSCR1 POR1 PRP43 PUF3 RAP1 RCK2 REA1 RFC5 RPA135 RPB2 RPC82
RPN8 RSP5 SAC6 SAM50 SBP1 SGT2 SIS1 SMT3 SPO12 SPT10 SPT21 SPT7 SRS2 SSA2 SSB1 SSC1 SSE1 SSE2 STH1 SUP35 TADA2A TAF5 TAT1 TIF4631 TOM1
TSL1 TUB2 UBC UBP15 UBXN11 URA2 VAM6 VID24
